# dsh-2

Organism: Caenorhabditis elegans
Source: WormEnrichr library Gene Interaction Hubs BioGRID 2018
Set type: interaction partners of the named gene

Genes (12):
bar-1, clk-2, daf-2, egl-15, glp-1, let-23, let-60, let-756, mom-2, mom-5, sma-6, vab-1
